Cell type: Nuclear, Breast
Species: Homo sapiens
Database: singleCellBase
Papers: A Targetable EGFR-Dependent Tumor-Initiating Program in Breast Cancer
Tissue: Breast

Markers, PMID 29091754 (3):
- NUCLEOLIN (nucleolin multifunctional protein)
- RAN (RAN, member RAS oncogene family)
- RANBP1 (RAN binding protein 1)
